Organism: Homo sapiens
Source: Harmonizome dataset InterPro Predicted Protein Domain Annotations
Set type: protein domain
Association: protein-protein domain associations by sequence similarity to domain signatures
Measurement: association by computational motif search

Genes (17):
PIK3CD, TRRAP, PIK3CB, ATM, PI4KB, PIK3C2B, SMG1, PIK3CA, PIK3C2G, ATR, PI4K2B, PRKDC, PIK3C2A, PIK3C3, PIK3CG, PI4K2A, MTOR

Set: Phosphatidylinositol 3-/4-kinase, catalytic domain
Link: https://www.ebi.ac.uk/interpro/entry/IPR000403
